# caudal regression syndrome

Organism: Rattus norvegicus
Source: Rat Genome Database disease ontology annotations
Evidence codes: IAGP association of genotype and phenotype; ISO sequence orthology

A physical disorder that is characterized by impairment of the development of the lower half of the body.

Genes annotated directly (5):
- Zbtb16 (zinc finger and BTB domain containing 16): IAGP PMID:27727328
- Ryr1 (ryanodine receptor 1): ISO from ClinVar PMID:10484775
- Vangl1 (VANGL planar cell polarity protein 1): ISO from CTD; ISO from OMIM; ISO from ClinVar PMID:19319979
- Cdx2 (caudal type homeo box 2): ISO from ClinVar PMID:25741868
- Pcsk5 (proprotein convertase subtilisin/kexin type 5): ISO from CTD PMID:18519639

Identifier: DOID:0080700
Synonyms: agenesis of sacrum; caudal dysgenesis syndrome; caudal dysplasia sequence; caudal regression sequence; Hypoplasia of sacrum; Lumbosacral agenesis
Parent terms: is a physical disorder; is a meningocele; is a Multiple Abnormalities
